DUX4 (double homeobox 4)
Homo sapiens, TFLink, small- and large-scale evidence

Targets (3260):
ZNF57, VKORC1L1, ZZZ3, NKD2, DCP1B, DNAJC7, SPAG9, NFYA, ELAPOR1, TMEM270, SUSD6, BSND, ESPL1, PHLDB1, OPA1, AICDA, COQ2, CHRNA3, TRAJ27, RAB12, MAGI1, SIRT4, ALKAL2, SAFB2, SIL1,
NCOA7, MAML1, THAP4, PNLIPRP1, NRBP1, EN1, POLR3B, CXCL13, CFDP1, WDFY4, TTBK2, MTURN, CARMIL1, GALNT12, HTR5A, MTREX, ZC3H7B, RACGAP1, SYNE1, NUDT7, COL6A3, NISCH, REV3L, ZNF296, TMPRSS11F,
PIGS, STYXL2, INCENP, EAF2, PRKACA, LMO1, ARHGAP44, MED13L, APTX, RABL3, TEKT3, MAB21L2, CEP63, FAM107B, ASPM, DST, SGMS1, ESRP1, UTP4, LRRFIP1, RPUSD2, FRS2, FNTB, MITF, PTAR1,
TFPI, LTBP1, STPG2, UBAP2L, TMEM132B, CRIPTO, PPP1R26, SUPT6H, NEXN, WDR26, PHKA2, ZNF532, SCN3A, INPP5K, KHDRBS3, DTL, PRSS54, OTOA, CNDP2, CEMIP2, AGO2, SH2D3A, TMTC1, ALYREF, LIPK,
TRAJ38, B9D2, ZNF429, TP53BP2, TRIM34, H2BC9, MMP20, OR6P1, CHD2, ELOA2, PRSS46P, NEURL1, NR2C2, ATP6V1E2, OCLN, CROT, PITRM1, VPS54, LGALS8, EXOC3, PKD1, NGEF, MTMR10, CCDC30, EMSY,
PHF14, PUS3, WDR59, PPHLN1, SCRN3, RNF20, NUBPL, PMPCB, DROSHA, PBXIP1, CLOCK, SMIM10L2B, SPIRE2, SLC4A5, SINHCAF, ZFAND6, FNBP4, APOF, MCTP1, DNAJC2, RSPH3, ST7L, NUPR1, ABCC8, SH3YL1,
TRIO, H3-3A, SCGN, COMT, SNAPC3, FRMD4A, AACS, ACSM1, SEMA4B, EGLN3, ERGIC2, MARCHF6, ZNF534, FDFT1, ALG8, CMTR1, AP4S1, DAZAP2, PRDM5, DDX23, MRPL13, CHRNA7, USP9Y, IGF1R, DGAT2,
ARHGAP21, FJX1, FADS1, LDB2, PIANP, CCL20, NDUFS4, EVI5, C5, GAPVD1, THG1L, SPATA19, PLVAP, NKG7, NFE2L3, DYNC2LI1, FOXL1, TRPC3, HEY1, BMP4, ARFIP1, CDC14A, OARD1, ZNF773, ZSCAN5B,
PPP1CC, APOA5, ERO1B, RNF126, CCR8, OR2Z1, ANKS3, ASPH, MLANA, P4HA3, PRAMEF2, RRM1, FITM1, NOD1, METAP1, IGF2R, PRR4, DNAJC18, DGKE, ZNF776, PUM3, ZNF43, SCAND1, TMEM232, NBEAL1,
PRKRA, ASAH2B, SAP30BP, WHR1, ZBED6, NOP2, BPTF, SLC12A4, ATP5MG, ANP32A, NTM, WDR89, SORL1, KLC1, LMNB1, EREG, TMEM242, MBNL3, FRG2B, RRAS2, THSD7B, ODF4, IPO5, VASH2, GRAMD1B,
PIWIL2, CERT1, FAM174B, RASSF7, SGCD, CACNB1, ACSM2A, NFASC, PPP2R5E, KCNQ3, INTS10, PTPRR, POLR2B, SMYD3, MRPS22, DNAJC12, PLD2, BRD4, DMD, RWDD4, NAALADL2, PRKAR1A, HECW2, NSMCE2, VEZF1,
TP53TG5, CNIH1, ONECUT3, THAP2, DOCK5, ICA1, RFFL, UBE2D2, COXFA4L3, KLHDC4, MARCHF5, RAI14, AVIL, MAGOHB, DCAF4, POLR2A, ZMYM1, DGKI, FAM156A, CALCR, TMEM108, RANGRF, RFWD3, NFRKB, RNF213,
EFCAB14, PCDH15, ZBTB20, KIAA0753, RARA, PLCXD1, DCAF11, PPP2R5D, ZCCHC14, ARID1A, PDE4DIP, ILRUN, SLC26A2, NEK7, SERPINB4, POT1, STIMATE, SYT16, DERA, ITLN2, TEN1, HIGD2B, ZNF16, KRTAP10-8, GPCPD1,
RUFY1, SLC45A3, ANKUB1, ZNF195, C15orf40, GABRB3, ETV1, DUXA, SNRNP27, PELI1, MTUS1, DDX60, XRCC2, RORA, PKD2, TMEM62, DDX11, UTS2B, MXRA7, THADA, FGF9, SLC43A1, GALNT13, PDZK1, CFB,
DPH2, OLR1, XPNPEP1, AHSA2P, NIPBL, USP37, KLHDC2, CFAP44, CMPK2, PCDH20, PLA1A, TEX11, KCNAB1, HTR3E, CCDC171, APH1A, NKAIN2, TSPYL1, FANCB, CLDN14, UACA, OR4D6, PRKD1, CLK3, DCAF17,
DYRK4, RAD54B, CHRM3, CIZ1, ARHGAP28, ZNF143, JAZF1, MICU1, PRADC1, UGT2B28, POPDC3, RNF217, GID8, C19orf48P, AUTS2, VBP1, IRX6, ZCCHC8, ARHGAP26, CLNK, ARHGAP4, KCNIP4, BUB1, COL9A3, DNAJC6,
ETFRF1, HINFP, OTX2, NGLY1, TANC1, SPATS2, WAC, SETX, MYSM1, TRMU, TMUB1, PLIN5, ZDHHC3, SNF8, ZNF263, PHKG1, DUSP28, RNF25, C5AR1, CPED1, SH2B1, GRM7, HMGN4, LY9, OSBP,
TMEM67, DKFZp434P228, VAMP1, REEP1, MORF4L2, TMEM114, SIRT2, KRTAP3-2, CLHC1, MFSD11, SLC38A6, HEATR6, H4C1, REPS1, RIOX2, TRIM48, ATP5MC3, UTRN, PKD1L2, TRABD2A, CLPB, REXO5, KIFAP3, SYT11, RTP3,
IGKV3-11, NFKBIZ, RADIL, PROZ, LATS2, CLPSL1, KAT7, NDUFA2, IFNB1, CRY1, PDGFC, AHI1, NDRG3, GLYATL1, HPSE, SLC6A5, IBTK, NCOA2, RNF115, FBXL2, CLDN12, H1-1, NIBAN1, BTBD3, CRIPAK,
ARHGAP24, PSMA4, RASSF8, MMS19, GPR68, NACA, CACFD1, PIWIL1, TXNDC9, ETF1, SECISBP2L, SNRPB2, MLLT6, HAVCR2, VEGFD, SGIP1, KCNK1, HNRNPR, TMEM139, SUGCT, DNAJC21, MTFR1, ADI1, NUP98, TRMT1L,
DCP2, GPR84, ASTN1, PSG5, GK5, RNPEP, ASRGL1, QKI, CIITA, BCAR3, RFXANK, TAPT1, SF1, ZNF410, EPHA10, STAG1, SRRM1, SOX5, TEKT5, AMDHD1, SMG5, SDHC, SLU7, FERMT3, CALM1,
TEX53, GAB2, VTN, CYP4F8, C5orf34, CEP170, PROCR, PLRG1, BLM, DGKH, OTP, KATNIP, GABRA1, SLC12A9, PRMT9, CCS, NDEL1, HLA-DQA2, FAM184A, MED23, R3HDM2, FMNL1, USP44, SCG5, TMPRSS11A,
ACAP2, COBLL1, RORC, OR6F1, CD200R1L, RABGGTB, OR4K5, UBXN11, GJB7, SYNGAP1, SP110, FKBP6, PACRG, FAT1, SNRNP70, ASCC3, PPWD1, FXR1, IL23R, GNA12, ATP9A, TMEM79, GRK6, ACSS2, KCTD1,
KTI12, TTC3, NEBL, ETFB, ZNF217, COMMD9, FOLR1, CCNJ, TENT2, PAK5, TMC1, AKR1C3, RUFY2, SORD, MAGI2, SSH2, CYP3A5, PELP1, POLI, PLEKHA7, CST8, CAND1, SLC13A3, PPM1H, EXT2,
TASOR, CLMN, EIF1, CALM3, RFC4, OR52W1, ADAMTS3, RHCE, CFAP251, IGLL1, EEPD1, GBP5, STT3A, EEFSEC, SERTAD4, COX7A2L, MAPK8, OPA3, ZC3H11D, SMCO1, FLVCR2, AAGAB, ADD3, TMF1, MAP2K5,
STAMBPL1, TSPAN33, C1QTNF2, RNF24, PCDH12, MAPKAPK5, H3C1, PAPSS1, ZNF99, PTPN12, MR1, ATG9A, PLK3, GSDME, DCDC2, UBE2F, FLNB, CLEC4D, DESI1, OR10K2, ZBTB16, FBXO38, SEC24C, NUP37, MIS18A,
MBD5, ZBTB4, TMEM255A, THBS1, CCDC91, PALMD, PGA3, EPB41, RPN1, SECISBP2, ACSL3, BIRC3, PHAF1, MYO3B, GMNC, MCOLN3, OPRM1, RPL34, CCNE2, SYCP1, MAP3K19, CNTNAP2, PRKCH, RPL6, C3orf80,
ZBTB44, TCF4, MRS2, LMO7, OR4D1, NYAP1, FGL1, SPTSSB, PANX2, RAPGEF2, PLA2G2F, GCNT4, PLEKHH1, CYSTM1, MYLK, ABCG1, CAPRIN2, RRAD, KHDC1L, RHOBTB3, GFM2, PDHB, YWHAZ, SESN3, GIN1,
SH3BGR, GTPBP1, TLE2, USHBP1, EP400, ODF2L, NACA2, TCEA1, GLS, VPS35L, LPIN1, OR8D4, UBP1, C2orf72, ISY1, PLAC8, CTDNEP1, HTR2A, AP3B1, CEP44, MFAP3L, RBM18, PHACTR3, ERICH3, TMEM254,
MYOCD, FUZ, PCLO, ARHGAP15, ZHX1, CLSTN3, IFITM2, CCDC63, HEXB, ZNF521, KLHL23, NEK5, SLC34A1, ORC4, SNX31, MTCH2, POFUT1, ALG14, AGXT2, SF3A2, SKIL, PPFIA2, SEPTIN2, TSLIG3B, MKKS,
ERP27, VANGL1, DIS3L, QTMAN, ODAM, MLIP, SASH1, ENAH, JMY, NUP93, RNF145, FIGNL1, MAEA, TMEM260, GZMH, GPM6A, TRDN, GDAP1, KHSRP, DCP1A, DRC7, LRIG3, C3orf62, PNP, RALGAPA1,
VPS37A, SYT9, FAM3D, OR2G3, PHF11, RPAP3, KIAA0319, STXBP1, SSR3, RPS4Y1, RRP12, ERMAP, HHAT, CYP4X1, NBAS, RACK1, CCM2, DUXB, ST6GALNAC2, CCL11, KMT2C, CLK1, UBE2V2, CADM1, ETS1,
ANK1, IPCEF1, CCDC170, PFKFB3, HMG20A, HEATR5B, PLEKHG7, TAFA2, DNAH7, CACNA2D3, SMIM19, TFIP11, MSH5, FBXL20, BCAS3, NSA2, ZNF788P, KHDC4, PSG8, TMPRSS15, SHH, RBBP6, ATP8B1, LTN1, ZNF880,
HSD17B1, USP25, SLC35A5, C7, ABCA4, CSRP1, SLC25A36, SLC35A3, TSR1, FBLL1, SERP2, WNT5A, MAST4, MAD2L1BP, SESTD1, TFAP2A, TXNRD1, TRIP12, SPRYD3, NUMA1, FEZ2, SPINK7, DHFR, NCOA4, MGLL,
SCN10A, ORC6, DCBLD2, TUBGCP3, PPP1R7, SLC9A6, RFX7, ZDHHC20, CCNDBP1, DDX5, GALNT8, SH3TC2, NUP214, AKNAD1, SESN1, GALNT5, PARP14, DNAJC9, TNPO1, GRIP2, C1orf21, XPO5, ORC2, KRTAP20-2, MBP,
CDO1, MARCKS, FAM153A, SP2, CDK17, HERC1, CRYZL1, SNX24, TBC1D10A, HMGB1, CLEC3B, FBXO5, TASOR2, RASA2, RABGAP1, NCOA3, A2M, FGF14, TH, ITGAV, THSD4, LRRC69, XRN1, ZNF652, KIAA0513,
GPHB5, C19orf44, IMP4, LARGE1, KRABD5, PAQR3, CPSF6, MED4, PNLIPRP3, ERCC1, NR2C2AP, CEP83, AZIN1, CNTRL, XRCC5, ABCC3, BDH1, LMTK2, CDK5, CPHXL, CDH23, TIAM2, FAM170A, ALDH9A1, NSG1,
POGLUT3, KRT6C, DNAAF4, PPP1R11, LPIN2, NUP188, ADAMTS9, DPP10, PRR13, NRL, FOCAD, CTSS, TRIM39, RTN4, RAD52, TRIM33, CHRNA5, CD82, COX16, UFL1, SLC25A14, MYOT, LIN28B, DYNC1I1, BIRC6,
VMA22, PLAU, MPND, CCDC102B, LHX1, NBR1, SAXO6, VASP, WNK1, IARS2, SCN4A, C2CD4D, KIAA0825, SBSPON, HINT3, SMAD9, ASMT, PEX5L, MPRIP, TMCO5A, DDX60L, CA8, NTAQ1, OSGIN2, HECTD1,
SP1, ASB15, LYSMD3, MRNIP, FAU, DPPA3, MTFR1L, CACUL1, ZNF793, GAA, KIF1B, AP1M2, PCDHA1, EIF3F, EYA4, CCDC158, CLTC, MYL11, COL4A3, BRSK1, LTV1, CASP4, TSPOAP1, SLC4A4, ZNG1A,
PRSS23, RPL11, KRTAP7-1, CERS4, SLC67A1-AS, HCAR1, PRDX1, AGBL1, ALDH1L2, HDAC9, KYAT1, METTL8, LCP2, ITGB5, ADGRE3, TMEM259, HNRNPCL1, GALNT7, LHX9, GCK, C12orf76, CLEC4M, SNRPE, ZNF589, PPP3CA,
EPB41L4A, TRIML2, VCL, GPX3, PMS1, PTP4A1, AK7, CPNE4, RALB, DLX2, PPP2CB, CCNJL, TMCC3, PRAMEF14, IKZF4, HMGA2, PAPOLG, ELAC1, CUBN, MIS18BP1, RNF215, SEC61A1, ZNF219, SPINT4, TNNI3K,
NAALAD2, TMEM70, PTPRK, TLL1, ENOPH1, SMAD7, ARFGAP2, OR4C11, CHN2, GPD2, VPS50, ADAM28, CHMP4C, TBC1D2B, HIF1AN, SCIN, JKAMP, HMGCLL1, CARS2, KRT28, CFAP100, ERCC8, TUBGCP4, KRTAP11-1, HAL,
TTLL5, LRRC1, RNF44, EPM2A, AFAP1, ITSN2, SNX29, GABRA2, PRAMEF12, PPT1, WHAMM, MAP3K4, ZNF117, ARMC5, CASK, ANKH, INPP5B, KCNA6, PHF3, CCNB3, TM9SF4, PPCS, SRPK1, SLC13A4, AKR7A3,
GNB5, KDM5B, PSMC6, SKA3, CENPI, EPB41L5, PRR23E, SEC61A2, CSMD1, GALNT1, MSH3, FNDC7, CTNND1, SLC10A2, ZNF470, TRAF7, WIPF1, CCDC3, AGAP1, VPS13D, DAAM1, PDLIM2, BIN1, LPCAT2, PSMD9,
FBF1, RGS3, USP40, SFTPA2, DTNB, MMRN1, ATXN1, MTRR, CCDC141, MAPK3, ERBB2, ZIC4, TMPRSS12, EXOSC10, UBA6, TRIM6, SORCS1, HSPB3, PLEK2, SSBP3, PLEKHB2, EPCIP, SGK1, RNASE4, LRBA,
ZNF2, POLN, WSCD2, KIF21A, TRA2B, HEATR5A, GINS4, GLUD1, SGO2, TAF7L, CFAP97D2, GRM8, FAM111A, FAM81B, EPN2, CHRNA6, DSCR8, DNAJA3, ANKRD54, CREB5, RALGAPB, RPL22, ARL14EP, EIF4A1, FZD3,
C9orf153, CRNKL1, MTHFR, STAG3, BICC1, ERCC6, ARHGEF33, MRTFA, NEK1, VPS37C, RMND1, ELF2, CCBE1, FAM178B, NELFE, SLIT2, MDH1, KCNQ5, TLE3, CWC27, CDC42EP3, AKT3, DTX3L, PTGES3L, SLC6A2,
CCT7, APELA, TAMM41, N4BP2L1, RBM6, PIP4P1, TLCD4-RWDD3, MAIP1, BRIP1, SRGAP3, AK4, ELOB, TMEM14B, ALKBH6, DDX56, LIMS1, C2CD5, JAGN1, INPP5A, PPM1L, MYO7A, ST8SIA1, CPE, AP3S2, CAP1,
EIF3M, TBL1XR1, FILIP1L, ANAPC7, KIF14, BOD1L1, FHIP1A, SPATA45, TRIM21, SCN1A, LHCGR, SIDT1, KRTAP19-8, RBKS, PTAFR, ZNF91, OR4K15, KRTAP2-3, NR5A2, ARID1B, MAD1L1, ZNF598, ELFN1, RAPGEF4, NUDT21,
COX17, OSTC, FOSL2, MORN5, KARS1, KDM3B, CADPS, SNX5, PPP6R3, MYEF2, CGRRF1, SEL1L2, THAP10, TRPM7, VPS33B, HLA-DMA, KYNU, SPESP1, FBXW7, CMTM4, TTC12, ZNRF3, RALGPS2, ANG, DIO2,
SMU1, MTRNR2L6, MRPL11, GLYATL1B, BBIP1, NACC2, EPHA3, ADGRD1, PIKFYVE, SNRPA1, SRBD1, TBC1D31, LGI1, ATP13A4, ACTL8, AADAT, DCUN1D2, LRRC34, ZNF335, CAPN8, AFP, ATP2A2, BICDL1, XCR1, YIPF3,
PARG, TMEM244, CECR2, FRMD6, ZFAND5, HNRNPH3, TRAF3IP3, FAXDC2, SPTA1, PDLIM1, IFT70A, TSR3, FMN2, ZMYND11, PIPOX, TRMT11, PATJ, ZNF540, TSPAN18, SEPHS1, HNRNPA3, OXR1, ATP5PF, SMARCB1, TMEM167A,
SYTL2, ABR, CD274, CLEC1B, RAF1, TCEANC2, TIMM21, ENPP1, ZNF638, SQOR, LONP2, HDAC2, NCOA1, PLPP1, SCMH1, ZNF175, BFAR, CABIN1, DAB1, AGFG1, ARHGAP12, ATG7, NAV3, ATG2B, GTF2E1,
TEX10, ANKLE2, LRRC27, HEMGN, RHPN2, PARD3, GOT1L1, KLK2, TBC1D5, HSPD1, SLC10A1, SCN2A, CDC42BPA, UBE4A, AHCYL2, NSUN6, CDR2, TRPV3, ELMO1, NINJ2, TRIM13, GUCD1, RBBP7, GCN1, IL15,
HMOX2, GCC1, IGSF11, AIM2, EFTUD2, C12orf56, COMMD8, SREK1, PSTPIP1, PRSS50, IMP3, ONECUT2, SYF2, SEMA3E, MC5R, IFT81, CD1E, AIG1, TPM3, RAB5A, ALG9, RAB33B, SP3, SCAPER, KLF7,
UNC80, TAF11L12, COL16A1, NSD1, NKTR, FUT8, PRR5L, UVRAG, SLCO1A2, LILRB4, SUPT5H, CCDC192, IFNA6, FPR2, ATP6V0D1, CSGALNACT1, RBMS3, COPS7B, GALM, NOL4L, TPD52, HOXC5, OR2T6, ATF7IP, TRBV15,
LRFN5, PPP1R12A, UGT2B10, GAB1, ADPGK, SLC35B4, ACP3, TP53I11, MERTK, SMCO2, HADHB, TTC21B, FBXW10B, UNC5D, GARS1, KMT5B, CALM2, SHISAL2B, STRADA, DMRTB1, ORC5, CLCN6, CDK8, TJP1, EFCAB12,
IFT80, SULT6B1, TSPAN1, UGT2B7, PCGF6, POLR3E, AGBL2, ATF2, PKLR, OR3A2, ERICH1, NEB, H2AC18, SMPD4, KTN1, PHYHIPL, ABI2, POU1F1, NUP205, TRIM6-TRIM34, DHRS7, LPAR1, SMIM9, TNIP3, CTPS1,
ALG1L2, LMNTD2, TMC7, GSN, CHMP3, FAH, UXS1, FAM228B, ZNF627, ZNF396, UBR3, MLST8, KCNT2, CDK10, RIMBP2, SCLT1, NMUR2, B4GALT4, PCNX1, LRMDA, GPAT3, PABPN1, HUNK, PRMT1, RPS7,
MALRD1, ATF3, ULK2, CAST, ZNF92, GNG2, KDM1B, SENP6, HPX, EMX1, AREG, FCRL2, ANGPT2, PDE7A, NFATC4, SRP68, POLE3, HOXA2, JPT1, SLC20A2, PSD4, POU2F1, TBX3, NEDD4L, NEO1,
OR6S1, SLC4A2, APOH, NUP155, CPN1, GPR162, KRTAP1-5, NR2C1, MTHFD2, VNN1, PRKD3, GHR, VPS29, PRR19, PPFIBP1, GRB2, GATAD2B, ZSCAN2, ILDR2, NUP54, PTRHD1, LIPF, SRSF8, TAB3, PMCH,
ADTRP, LRRC37B, RPL15, MS4A10, H2BC17, SLC25A21, STX7, ZNF513, NHSL1, ZNF737, CLASP1, TG, RPS27A, GAK, COPG2, SF3A3, ZNF268, RLF, ST8SIA4, AGFG2, NUDT6, GARNL3, MPHOSPH8, ATRX, LUC7L,
LINGO2, CC2D2B, OTOGL, ACADL, DNAJB9, DEDD, RAMAC, WDR41, SNTG1, NCOA6, TMEM72, MDM4, PTGER2, TNP1, H2BC5, GANC, NPS, MARS2, LRR1, ARPP21, RSRC1, ABCE1, RXYLT1, RECQL5, TIMD4,
ARF3, AKR1D1, PGM5, MGAT5B, UBE2E2, N4BP2L2, PARD3B, FASTKD4, EXOC5, LRRC20, EXOSC8, ABCA13, NRXN3, UHRF1, CTXND1, HPR, POLM, USP14, CRKL, ST6GALNAC5, HAP1, PSMD1, CDKAL1, MTLN, ATIC,
FANCI, MACROD2, CDH10, CORO6, FAM149A, PRPF8, EFCAB10, OR4S2, F2RL2, CCDC149, POC1A, ARID4A, PLCB1, TM4SF20, NADK2, SLC22A11, RFPL4A, STK3, TTLL12, ABCB8, OSBP2, PTPRM, TTLL8, UGT2B11, UNC5B,
DDR1, TTC28, MYO5B, SLF1, SMC6, FGG, UQCC1, LINC02218, BBX, KCNC1, CIRSR, ARNT, MELTF, ERG, POMT1, SST, KLF18, ZKSCAN7, ARMC8, COL28A1, FBXO28, ARL5B, IFI35, FOXG1, KDM4C,
DNAH9, RFPL4B, RGS2, TBC1D4, DLG2, ACADM, SCHIP1, PDK1, PTCH1, ACP6, VMP1, P2RX3, BRCA2, RPS4X, POPDC2, TEDC1, CDH1, TAF4B, TAX1BP1, GOLGB1, KCNJ13, CFAP299, NSFL1C, SERPINE3, PABPC4,
CDK12, IL20RB, DDX24, USP32, RUNX1, HBP1, CHRNA1, NAP1L1, GMEB1, OR52R1, NCEH1, ZNF738, ALG13, VCPKMT, RPUSD4, CNTROB, ITPR1, THSD7A, DDX19A, EGLN1, ZNF461, ANLN, PROP1, TMEM169, ZNF419,
PLEKHA6, MRPS15, TRAPPC2, COLGALT1, NR4A3, DHX36, UQCRB, ZNF436, HOXD12, NUP210L, EXTL3, BBS9, EARS2, BRDT, CLEC2A, DLGAP1, HYDIN, XPO7, MAP3K20, SHC1, HECTD4, PUS7, PDE4D, PDE11A, BMERB1,
PTPN18, AKAP4, MDS2, TM7SF3, SOCS2, NUMB, RFPL4AL1, FEM1C, RNF150, PCDHGA8, FRMD5, PHACTR4, SMCHD1, DNHD1, API5, TRAPPC9, ITPR2, UQCRH, TENM4, CLDN8, PURA, LEF1, CYP26A1, COX11, DNAH11,
NCF2, MOV10L1, AGTRAP, SMAP2, ZNF735, SPECC1, ARAP2, DMRT3, KDM6A, PKIB, VWA2, PRSS58, BCOR, SMG1, TSHR, GORASP2, TUT7, HACD2, FBXL17, ATP6V0E1, OR11A1, ZNF644, MICALL1, KIAA1217, PRELID2,
SEPTIN12, GPRC5B, NNT, DDX59, TFB1M, PRAMEF11, PRIM2, CAVIN2, PGAP1, EVL, ADAT1, ELF1, IPO11, EML5, RERE, DIABLO, EPS8, PITHD1, PTCRA, ANKRD7, FAM86C1P, RNF121, INO80E, AK2, SENP7,
VEZT, UROD, RHBDL3, CFTR, GPD1L, TCF19, PBX3, ADGRV1, ZNF620, C12orf42, SPOCK1, HIVEP3, ARHGAP32, LIG4, YAP1, RBPMS, CNIH3, MAP4K4, CYP3A4, AKAIN1, SDCCAG8, EPB41L2, C2orf42, SMARCE1, LSP1,
FRG2C, SLC35F3, SSB, TESK2, BZW2, STK39, ANO9, SMIM33, R3HDM1, SMG6, CCL24, HNRNPH1, MAN2B2, HYCC2, ABI3BP, ATL2, ESRRG, TNC, PHYH, MROH9, NDUFAF5, HOOK1, HK1, ACOT12, MOCOS,
TRAPPC2B, KCNH4, TMC6, ALDH1A2, SETD7, DDX39B, KLHL24, HIRIP3, FAM110B, TMEM200A, SORBS2, ARFGEF2, PER2, RHEB, TRAJ59, ACIN1, LETM2, TIFA, MVB12A, SNORC, STIMATE-MUSTN1, OPN5, KDM8, TOP2A, EIF2S3,
NUDCD2, CCK, PRPSAP1, CTSH, MED12L, MESP2, TAF5, PSKH2, DYDC2, SUSD1, SLC18B1, MAPK10, XPO6, NBL1, CCDC82, SIPA1L3, NPAS3, KCNC2, DENND5B, HNRNPCL2, FETUB, TNFSF13B, ST6GAL1, SNCA, ATP2B1,
CEP192, EXOC4, ZNF667, DDX50, PNN, EPHA1, TEX46, SMARCC1, SKIC8, PCLAF, SUSD2, CRELD1, NCK1, MLPH, NT5C3B, ARRDC3, SLC7A2, WDR19, LPP, MRPL49, WWP2, AGBL4, MTHFD2L, UBAC2, PHF8,
KIAA1614, TMEM245, RASGRF2, PDK3, KIN, DMXL2, HLA-DMB, PIK3CA, CXXC4, MAP3K5, GPATCH3, USP47, ATP8A2, CNPY1, MYPN, UBXN7, POLR1D, ZNF821, MAML2, LRRC8B, DTD1, DCAF16, ZKSCAN3, NR1H4, RNF157,
DCT, GPI, S100A7P3, PJVK, ALCAM, TFAP4, SYN2, LYST, IRAG2, PGBD3, TESPA1, NAPG, VRK1, PJA2, SELL, PSMC1, RAB31, ANKRD26, CDC16, MYB, ZNF14, TOM1L2, YIF1B, TOM1L1, FAM32A,
SNIP1, CCT6B, MACF1, PRAMEF4, ERI1, GRIA2, ANKRD1, ANO4, DIP2B, SNRNP35, RBM7, RCAN2, ELAC2, NOS1, POLK, DUSP22, CYBRD1, FBXW11, ARMH4, PAX6, H2BC11, PLK4, RBFOX2, SETD4, SRSF7,
VCF1, ACBD6, ZNF90, SYNJ1, ACAP1, SERPINB3, LCORL, CYREN, HENMT1, ZEB2, OSBPL10, TBC1D8, FASTKD1, CCDC18, PDE6C, ACSF3, SLC35E3, FGFR4, PLOD2, ARL5C, CASQ2, RPL30, VIM, PMF1, FNTA,
IFI16, HIF3A, C3, BRD8, DDX1, TMEM26, HIPK1, ATG3, DHX34, AHSA1, IST1, GIT2, RAD51AP1, TSNAX, RNF146, PRRC2C, INO80C, NEK10, IGKV1D-42, DNAJC16, LETMD1, PPEF1, EIF2A, FAT2, IFI44,
CPS1, DDX47, DIMT1, RPS6KA6, PHF19, POC1B, RAC1, TRH, DOCK7, THAP3, CFAP97D1, TRDMT1, RFC1, POP5, DSG3, GORAB, DNAJC13, SUV39H1, ATL1, CHD7, PRRC2A, PI4KA, SCAF4, C5orf22, VAPA,
SLC9B2, ADAM9, TVP23B, BPGM, LCE2D, AP2B1, LAMTOR3, PABPC1, ADSS2, WDR37, CPQ, MARS1, PPP2R2B, GLMN, GDPGP1, PLCE1, ELP3, SLC66A1LP, AGTR1, DXO, DDHD2, SIRAL2, TLR10, HDAC6, PSD3,
CREBZF, OVCH1, SEC31A, NMRK1, CRYGC, THOC2, SCLY, KCTD9, SEC23IP, MRPS9, DDX55, LRP4, RBM15, EFR3B, WDPCP, MYL12A, PDE6B, MAT2A, ERAP1, ARPP19, TNFRSF12A, TRIM29, NTS, GPX8, AK8,
MYO1C, STRBP, BLK, APIP, RELN, BTK, CD109, EPS8L3, CEP70, NOB1, SCGB3A2, EP300, CSN1S1, PTK7, IQSEC3, ZNF280B, LRIT2, ITGA1, SLC18A1, ZNF679, SCYL2, GON4L, PEX10, BEND7, AKIRIN2,
ZC2HC1C, MRO, AKAP10, NVL, HSPA2, DRAM2, ATP5F1B, SDF2L1, EXD2, G2E3, RTN1, ZSWIM7, NEK2, HBE1, PTPRO, URB1, MEIS1, MED25, TIPARP, CACNB4, DDX39A, NDFIP2, ZFYVE28, MPP7, KLHL10,
ZSCAN21, FMO1, GPAT4, GJC1, PPP2R3A, HACE1, NPC2, MTMR1, RNF149, DDX52, TEX55, BANP, ECT2, SMAD5, DCSTAMP, NHERF4, TTLL1, CEP162, CD226, USP54, PDHX, BHLHE22, IL4R, GSKIP, SLC38A1,
ADGRE1, KRT40, METTL23, NTAN1, NAGK, SARS2, POC1B-GALNT4, EHD2, GMPR2, SLC7A5, BCAT1, OR51B5, BNIP1, NUCB2, ADGRL2, SNX2, ASNS, GEM, SPAG1, MAP7D3, NREP, CD36, ERI2, ZNF45, DNMT3A,
MUSK, FTO, CAMK4, CFAP20DC, DRC3, ITSN1, IFT22, ERCC3, PAMR1, IL10RA, GMPR, DOP1A, LRIF1, KCNMA1, MCCC2, DENND5A, SRPX, OR8K5, WDR64, ZNF474, RELL1, CDS1, SDSL, PHKB, GIGYF2,
POLR1H, BCL7C, ZNF610, FAM161A, EHBP1, ANAPC11, CPEB4, JADE3, OR10AG1, OR9Q1, SON, ZNF639, PLK2, PHF20, RAD21, MYCBP2, ANGEL2, MSANTD2, PARVB, GPR45, CAMSAP3, KLC4, TBC1D15, SLC39A8, SLC16A11,
OOEP, HAS1, GK, CMIP, RUFY3, GTSF1, KLHL21, MAPK4, RPP25L, WIPI1, YIPF7, CMTM6, UBL3, TOE1, WDR35, GREB1L, CLASP2, IGHV3-48, ATP6V1D, FAM47E, ATP8A1, GBP3, KIDINS220, RNF19A, LEMD1,
NETO2, SEC13, KIAA0232, CHML, UCK2, KRTAP2-2, IAH1, UGP2, TYRO3, WIPF3, ZFC3H1, NEUROG2, PTPN4, PRAMEF20, ANKFN1, USP7, ZSCAN5C, FUT5, EFCAB3, UTP18, CEP152, UGT1A6, PODXL2, LECT2, ACSM2B,
SDHA, SLTM, TNRC6B, MT-ND4, DCTN1, LGALS3, OGFRL1, BCCIP, L3HYPDH, ADGRG6, VWA8, CPEB3, CSNK2A1, YTHDC1, G3BP1, NRXN1, EFNA5, EIF3B, TAF1C, FABP5, NPLOC4, C3orf38, RNASE9, ZNF423, MDGA2,
AKAP13, NPAT, EFCAB8, SAMD14, SH3D19, ERRFI1, LBR, PDE4B, SENP8, CCDC93, TMEM138, SLC2A9, ATXN10, CNDP1, CD200R1, DNAJC1, MEF2C, CFAP69, FBXL5, ATRNL1, SHFL, GCC2, ERMP1, DDX46, ANKS1B,
SPPL2A, SULF1, EOMES, ATAD2, EBP, WWOX, OGDH, STEAP1B, ITGB6, DNAH12, LCA5L, SMARCA2, EMP1, EMC2, EPPK1, NUP50, NLRP1, MASP2, TSC22D2, KCNE2, CYFIP2, ENY2, NR2F2, C1RL, MINDY3,
PDGFRA, DYM, CERKL, SMTN, KRTAP2-4, TM4SF1, SLC25A13, PDP1, TTLL7, SNX25, LINC03041, DISP2, SYNRG, HEPACAM2, ARHGEF12, DGKD, STIP1, C5orf24, ICAM1, DZIP1, HEPH, ABCA8, CCNG2, GSTA3, KLHL20,
MT-ND5, PHOX2B, TCF3, MGAM, STX2, BBS7, CDAN1, CTSG, PARP15, UBR4, PTGR1, UBAP1L, SUCLA2, NDC80, MTRF1L, TMIGD3, H2AZ1, KRT25, ZIM2, FSIP2, RAB6D, COPB1, SP100, ZMAT2, CIAPIN1,
OSBPL8, ZBTB14, CFAP61, NCR3LG1, DLGAP3, PGAP6, FSTL5, GPSM2, SARM1, LUZP2, VAMP4, ANKHD1, PRTFDC1, IDO2, ZMIZ2, TAS2R41, USP6NL, SLC37A3, PFDN1, RNF13, CIMAP3, ITGB1, ANKRD28, UBE2Q2, KDSR,
HDLBP, BTBD10, EBLN1, STIM1, HMGCL, STK24, ELK1, ZNF619, GDPD4, AREL1, SLC7A3, ZC3H11A, NAT1, NELL2, HLF, KRTAP10-3, BBS4, GFI1B, ACSS3, MYH3, ADGRE5, ARHGEF10L, UBN2, KIF25, RNASE10,
ANXA7, BTF3, TBR1, TRIM51, GUK1, ALAS1, AOAH, H1-3, CUL4B, POLR1A, SERPINF1, LRRC37A3, CFAP65, ADH7, SCO1, PABIR2, MAPDA, F10, CASP6, PTPN21, USPL1, ATAD2B, CUL9, DOCK10, TANC2,
HS2ST1, CHD8, DICER1, LRRC49, ATP2C1, SPMIP4, SCAF11, ZNF608, RBM22, GRID2, SALL4, OGA, SPDL1, PROCA1, ANKRD17, TRIM2, CDK1, TRAJ34, CRABP1, HDAC11, RARRES1, MPPED2, LAMA4, STXBP3, NT5C2,
MRPL2, NOL9, CLNS1A, FNDC4, SMIM10L2A, RTL9, EIF4G1, RSRC2, RBPJ, MYL12B, CRCP, TFRC, NFE2L2, MYO18B, LOC730098, MPHOSPH9, MSH6, MICAL2, SAP18, ASB5, GMDS, CRADD, TRAJ16, PRL, SEMA6B,
CCHCR1, RBM25, RICTOR, LRRC43, RPL9, CSDE1, EFHC1, RGS21, SH3RF2, VPS4A, RPL4, GABRR3, QSOX2, IGHV3-20, ANKZF1, POLE4, HSD17B2, UBR5, ANK3, TTC17, RDX, TDO2, TUBB4B, NUDT14, CSRNP3,
CAPZA2, HRNR, ZNF567, PICALM, TCERG1, TRIM23, MYH10, ZNF207, DCAF5, PGM3, RCAN1, GOLPH3, SLC27A6, PCNX2, CSMD3, ABRACL, ALDH3A2, NPEPPS, LOC440313, CERS5, PGR, OR1A2, CTNNBL1, LSM4, PRKAG2,
AKTIP, C8B, ZNF680, ANKS6, SERBP1, TRPM6, FAM13C, ZNF382, RNASEH2B, TMEM263, NCBP2AS2, SYT13, CDK19, ZC3H8, CLMB, TRIM49B, DTD2, SLC12A8, EPRS1, ANGPTL1, FGGY, IL36B, WDR20, LRRC4C, ZC3H15,
PARP11, MEOX1, KDM4F, CLIP4, CA6, RPA3, SEC22B, ABHD5, SEMA4A, KLHL7, ELOVL7, SLX4, ADAM32, GPBAR1, EHMT1, CCDC68, SLC39A10, CDC42SE2, STX18, PTPRQ, CASP7, FAM149B1, OTULINL, SMC5, PAQR5,
UBASH3B, CYB561, ANKRD36C, AVPI1, PEX12, ITGB8, IL1RAPL1, DNAJB14, METTL14, SPATA24, TRAJ39, HHIP, MCF2L2, INTU, XAGE5, NXPH1, APP, GPR21, SRSF3, HAPLN1, OSTM1, ATXN1L, RNF144A, CHAC1, AVEN,
AMPD3, HSD17B12, ENTPD4, ANKRD13A, SRSF2, ELOA, HOXB9, LBP, EVA1B, RXFP1, ZNF148, ZBTB7C, NECTIN3, FAM81A, SLC19A3, LRRC7, SERINC5, FSHR, MARK3, DDX43, FYTTD1, GTF2F1, IMPG2, HERC5, MTF2,
CCDC14, TTC39C, ORC3, ABCC4, CNOT8, CFLAR, CDC23, PTK2, AKAP7, ZMAT1, PHF20L1, RIN3, AQP4, RANBP3, COLQ, MIXL1, NDUFB4, TXN, PPP1CB, ITPK1, UAP1, AMBRA1, ICE1, EFCAB9, RYR3,
ABCC5, RAB11FIP3, TRIM43, ATP6V1H, CALCRL, NIN, CTTNBP2, DPF3, FRG2, CNTN1, CNTN6, ASAH1, CYP8B1, CPD, CMSS1, ANKRD6, UBA5, KLHL8, ST7, TSLIG3A, KRT4, GSC, GTF2H1, SIM2, UGT2B4,
QTGAL, MBTPS2, SERGEF, AGBL5, GPC5, PRRG4, MPI, KPNA1, EIF3D, SRSF11, DACT1, WIPF2, PGK1, ECE1, ELMOD2, STIM2, CDC14B, DBX1, PEX1, P2RY13, BTBD8, PIEZO2, CORIN, FSTL1, ZNF160,
ITGA3, SLC2A2, SOFU1, GRHL2, CD300LB, BMP10, SLC35F4, LNX1, PADI4, BNIPL, CCNY, GFOD1, CTNNAL1, SAMD9L, ANO10, ZDHHC7, MDFI, TRIM43B, CPEB1, SRRM4, HPRT1, CEP112, COPS8, MFAP5, NRDE2,
VNN3P, RAD51B, LDAF1, SNRNP48, CGN, GDE1, PSEN1, PPDPFL, DBNL, ERV3-1, SVOPL, SEPSECS, TCF7L2, RBMXL2, SIN3A, PSMD7, APBB1, RERGL, MAPK14, C17orf100, CDK13, TXNL4A, SYBU, PDE5A, VPS41,
ZNHIT6, ANK2, STPG1, COQ9, TSTD2, TRAV13-2, FSHB, MTMR3, LOC100505841, DDX42, CYS1, MYOG, RAD18, GRAMD1A, IL16, IGKV1-9, CTNNA2, FHAD1, OTUD4, ZNF506, COL19A1, CRK, KIF5C, MSL3, C14orf119,
SLC3A2, ACOXL, FAHD1, PNMA2, PROM1, PAIP2B, LAMB2, AP3B2, BRAF, DPH5, ENPP5, NIPAL2, STXBP5, ILF2, RSRP1, CTSF, COG5, FAM151B, CLDN10, CD5L, SPEF2, PREPL, FAM174A, ALG1, EVI2B,
VPS53, TMEM234, UNCX, COL27A1, RPS6KA3, ATP6V0A2, GABRP, ELL2, JHY, PPFIBP2, SMC4, DEPDC5, DLST, MYH9, KHDC1, TSTD3P, TRDJ2, MRPS5, UQCC6, IGHV3-38, PRTG, NOL8, VPS13A, CEP350, OR6X1,
FIP1L1, PDZD2, TNNT2, C1QTNF9, TAOK1, RFLNA, RPN2, USP3, HNRNPU, TOM1, AMY2A, ANTXRL, DENND3, GPBP1, RPL37, PPEF2, PLXNC1, TRBV19, PCBP3, IQCB1, FRYL, DCUN1D4, STK33, FGFR2, OPTN,
TAGLN, TAF1B, A2ML1, ADGRL1, MAPK8IP1, PLS3, SCFD1, OSTN, TOMM70, FYRD1, FMO4, PCK1, HPGD, BABAM1, FAM181A, ERCC4, EIF4G3, BCLAF1, SS18L2, LRRTM4, CFAP210, KCNIP2, RPL5, LRPPRC, TAF6,
CNOT2, IGLJ7, CNOT10, OSBPL5, CPAP, ADGRA2, GZF1, ZNHIT3, FBXO25, IMPACT, FILIP1, OR10D3, UBE2U, DPP3, GLIS3, C1QTNF1, DUSP26, LTA4H, XXYLT1, STX16, ODF1, PASK, ARHGEF7, OR10K1, RCN3,
CD180, PDCD10, ENPP3, NAGA, SLC39A11, RNF4, MT-CYB, GALNT17, PRC1, GAD2, ARGLU1, TRIM66, RHOU, ST3GAL2, NDUFAF7, CLEC2D, KRTAP1-3, CDON, SPATA7, SNX8, CNGA3, TOPORS, LRRK1, RIC1, CSNK1G1,
CYP24A1, MROH7, MAP2, MACIR, THOC1, ZNF678, OSBPL9, KANSL1L, SALL3, RPL7, VTA1, INPP4B, CD163L1, RIPK4, ITGBL1, C13orf42, ITPRID2, VPS35, PGAM4, WDR24, PRKCZ, NOA1, ARMC3, TRIML1, PRDX6,
CCDC191, DNAI7, NOSIP, HNRNPC, LDB1, EYS, SLC35F5, UBE2O, HINT1, BCKDHB, NCOR1, ZFHX4, SPDYA, ZNF283, OR52A5, VWC2L, THOC5, STX4, ANAPC13, BCAP29, TTC7B, CREB1, IGHV3-64, SNUPN, PDE3A,
ZFPM2, ABCB7, PHTF2, ANXA10, IFRD1, DNM1, NUDCD3, CASP5, FDXR, MUCL1, SLC15A2, NRDC, OCC1, DEFB130A, NLRP4, RPAP2, OXTR, INTS8, PIK3C3, BIRC2, USP43, ERICH6B, L3MBTL2, ORMDL1, SLC38A9,
VDAC3, BOD1, CRYAB, ZNF407, EEF1AKMT2, TTC21A, CCL27, RHBDD1, CNOT1, TRA2A, PRKAG1, OR5P3, TSC1, TMUB2, SLCO2B1, ZNF280A, PNRC1, RAD1, INHBA, SSU72L6, ZNF48, TMEM168, CD47, TPK1, NAPEPLD,
PSMA2, TMEM59, SPATA13, PLA2G2A, POLG2, PTPRC, AASDH, NEK9, COX8C, CEP85L, SULT1B1, ALDH5A1, TOGARAM1, IL23A, ILK, CLN8, PTPRG, SNX1, NELL1, RNF220, FRMD4B, CDC25B, TACC1, TTF2, RTRAF,
TAL2, TRAPPC12, ATP6V1G3, COG8, PAN2, RYR2, PPL, PKNOX2, RNF183, STARD6, STOX2, MPDU1, SEC14L1, EIF4A3, PLAAT4, HIP1, TRIM49D1, SEL1L3, RANBP17, CCDC157, ZNF480, PAWR, MT-ND1, PPP1R13B, GPR156,
ZSCAN5A, GLRB, HARS1, XIRP2, ZDHHC22, COL21A1, AP1G2, PRKCI, RUBCN, OR5M1, SLC16A10, LYZL4, ATP6V0A1, LMAN1, CYP3A7, CTDSP2, SANBR, CCDC69, PHOSPHO2, CLDN6, GPM6B, NRG4, ZBED8L, FXN, AOPEP,
MIER1, RGS22, CLDN22, DRD3, NSMAF, PAK1, WTAP, DNA2, WDR7, TFPI2, DNAH8, COMMD6, IGF1, HBG2, COL1A1, PRAMEF1, TRMT9B, USP34, MYO10, ZFP69, STAP2, CEP78, GLP2R, TMEM237, ZNF780B,
ZFP64, TTC6, ARHGAP25, PRDM10, ACAA1, SAR1B, LANCL1, CHI3L2, LNP1, KPNB1
